# Uncharacterized-10 iModulon

Organism: Pseudomonas aeruginosa PAO1
Source: iModulonDB, dataset precise364
Method: independent component analysis of an RNA expression compendium
Expression variance explained: 1.06%

Member genes:
- PA0041a: transposase [Replication, recombination and repair]
- PA0200: hypothetical protein [Function unknown]
- PA0295: polyamine binding protein [Amino acid transport and metabolism]
- nirS (PA0519): nitrite reductase [Energy production and conversion]
- PA0526: hypothetical protein
- dnr (PA0527): transcriptional regulator Dnr [Transcription]
- PA0545: hypothetical protein [Inorganic ion transport and metabolism]
- ackA (PA0836): acetate kinase [Nucleotide transport and metabolism]
- PA1076: hypothetical protein [Function unknown]
- PA1196: transcriptional regulator [Transcription]
- PA1414: hypothetical protein
- PA1429: cation-transporting P-type ATPase [Inorganic ion transport and metabolism]
- hemN (PA1546): oxygen-independent coproporphyrinogen-III oxidase [Coenzyme transport and metabolism]
- ccoN2 (PA1557): cbb3-type cytochrome C oxidase subunit I [Energy production and conversion]
- aer (PA1561): aerotaxis receptor Aer [Cell motility]
- PA1604: hypothetical protein [Amino acid transport and metabolism]
- PA1673: bacteriohemerythrin [Energy production and conversion]
- PA1746: hypothetical protein [Function unknown]
- PA1789: hypothetical protein [Signal transduction mechanisms]
- PA2119: alcohol dehydrogenase [Amino acid transport and metabolism]
- PA2127: hypothetical protein [Function unknown]
- PA2136: hypothetical protein
- PA2500: major facilitator superfamily transporter [Inorganic ion transport and metabolism]
- PA2501: hypothetical protein
- PA2753: hypothetical protein [Function unknown]
- PA2754: hypothetical protein [Signal transduction mechanisms]
- PA2867: chemotaxis transducer [Cell motility]
- PA3018: hypothetical protein
- PA3278: hypothetical protein
- PA3309: hypothetical protein [Signal transduction mechanisms]
- rfaD (PA3337): ADP-L-glycero-D-mannoheptose-6-epimerase [Carbohydrate transport and metabolism]
- PA3458: transcriptional regulator [Transcription]
- PA3465: hypothetical protein [Amino acid transport and metabolism]
- PA3572: hypothetical protein
- PA3573: major facilitator superfamily transporter [Amino acid transport and metabolism]
- PA3613: hypothetical protein [Carbohydrate transport and metabolism]
- PA3614: hypothetical protein [Translation, ribosomal structure and biogenesis]
- iscR (PA3815): HTH-type transcriptional regulator [Transcription]
- PA3839: sodium:sulfate symporter [Inorganic ion transport and metabolism]
- narK1 (PA3877): nitrite extrusion protein 1 [Inorganic ion transport and metabolism]
- narL (PA3879): transcriptional regulator NarL [Signal transduction mechanisms]
- PA3880: hypothetical protein [Function unknown]
- PA3913: protease [Post-translational modification, protein turnover,and chaperones]
- oprG (PA4067): outer membrane protein OprG [Cell wall/membrane/envelope biogenesis]
- PA4328: hypothetical protein [Signal transduction mechanisms]
- PA4348: hypothetical protein [Energy production and conversion]
- PA4352: hypothetical protein [Signal transduction mechanisms]
- PA4358: ferrous iron transporter B [Inorganic ion transport and metabolism]
- PA4359: ferrous iron transporter A [Inorganic ion transport and metabolism]
- PA4471: hypothetical protein [Function unknown]
- PA4571: cytochrome C [Energy production and conversion]
- PA4577: hypothetical protein [Signal transduction mechanisms]
- esrC (PA4596): transcriptional regulator [Transcription]
- PA4610: hypothetical protein [Function unknown]
- PA4611: hypothetical protein [Function unknown]
- PA4918: hypothetical protein [Secondary metabolites biosynthesis, transport, and catabolism]
- PA5027: hypothetical protein [Signal transduction mechanisms]
- arcD (PA5170): arginine/ornithine antiporter [Amino acid transport and metabolism]
- PA5207: phosphate transporter [Inorganic ion transport and metabolism]
- PA5208: hypothetical protein [Inorganic ion transport and metabolism]
- PA5231: ABC transporter ATP-binding protein/permease [Defense mechanisms]
- PA5232: hypothetical protein [Cell wall/membrane/envelope biogenesis]
- dadA (PA5304): D-amino acid dehydrogenase small subunit [Amino acid transport and metabolism]
- adhA (PA5427): alcohol dehydrogenase [Function unknown]
- PA5440: peptidase [Post-translational modification, protein turnover,and chaperones]
- PA5475: hypothetical protein [Transcription]
- PA5494: hypothetical protein [Function unknown]

Category: Uncharacterized
